# GO0042825 tap complex

Organism: Homo sapiens
Source: miEAA, miRWalk GO mature

microRNAs (10):
- hsa-miR-346
- hsa-miR-100-5p
- hsa-miR-335-5p
- hsa-miR-210-3p
- hsa-miR-26a-5p
- hsa-miR-18a-3p
- hsa-miR-324-3p
- hsa-miR-7-5p
- hsa-miR-30a-5p
- hsa-miR-744-5p
